Organism: Homo sapiens
Source: Probes & Drugs

Targets (4):
- CYP2C19 (cytochrome P450 family 2 subfamily C member 19): biochemical pActivity 4.6
- CYP1A2 (cytochrome P450 family 1 subfamily A member 2): biochemical pActivity 6.7
- TSHR (thyroid stimulating hormone receptor): biochemical pActivity 4.4
- CYP2D6 (cytochrome P450 family 2 subfamily D member 6 (gene/pseudogene)): biochemical pActivity 5.3

Compound: Exo1
